Organism: Homo sapiens
Source: Harmonizome dataset GO Cellular Component Annotations
Set type: cellular component
Association: gene-cellular component associations from curated gene annotations
Measurement: association by literature curation

Genes (16):
- B9D1 (B9 domain containing 1)
- BBS4 (Bardet-Biedl syndrome 4)
- BBS9 (Bardet-Biedl syndrome 9)
- CC2D2A (coiled-coil and C2 domain containing 2A)
- CCSAP (centriole, cilia and spindle associated protein)
- CEP290 (centrosomal protein 290)
- MACIR (macrophage immunometabolism regulator)
- NPHP1 (nephrocystin 1)
- NPHP4 (nephrocystin 4)
- RPGRIP1L (RPGRIP1 like)
- SEPTIN2 (septin 2)
- TMEM17 (transmembrane protein 17)
- TMEM231 (transmembrane protein 231)
- TMEM237 (transmembrane protein 237)
- TTBK2 (tau tubulin kinase 2)
- UNC119B (unc-119 lipid binding chaperone B)

Gene list: ciliary transition zone
A region of the cilium between the basal body and proximal segment that is characterized by Y-shaped assemblages that connect axonemal microtubules to the ciliary membrane. The ciliary transition zone appears to function as a gate that controls ciliary membrane composition. (Gene Ontology, GO_0035869)
Link: http://amigo.geneontology.org/amigo/term/GO:0035869
